single-stranded DNA 5'-3' DNA exonuclease activity
Canis lupus familiaris, Gene Ontology annotations

Catalysis of the sequential cleavage of nucleotides (such as mononucleotides or dinucleotides) from a free 5' terminus of a single-stranded DNA molecule.

Identifier: GO:0045145
Parent terms: is a single-stranded DNA exodeoxyribonuclease activity; is a 5'-3' DNA exonuclease activity
Aspect: molecular function
Evidence codes: IBA biological aspect of ancestor; IEA electronic annotation

Genes annotated directly (3):
- EXO1 (exonuclease 1): enables, IEA
- EXO5 (exonuclease 5): enables, IEA; IBA
- MGME1 (mitochondrial genome maintenance exonuclease 1): enables, IBA; IEA
